# GO2000648 positive regulation of stem cell proliferation

Organism: Homo sapiens
Source: miEAA, miRWalk GO mature

microRNAs (30):
hsa-let-7d-5p hsa-let-7b-5p hsa-let-7c hsa-miR-125b-5p hsa-let-7e-5p hsa-let-7c-5p hsa-miR-500a-5p hsa-miR-204-5p hsa-miR-34b-3p hsa-miR-26a-5p hsa-miR-760 hsa-miR-370-3p hsa-miR-1226-3p hsa-let-7a-5p hsa-miR-339-5p hsa-let-7f-5p hsa-let-7e hsa-miR-98-5p hsa-miR-128-3p hsa-miR-185-5p hsa-miR-34c-5p hsa-miR-23b-3p hsa-let-7g-5p hsa-let-7g hsa-let-7b
hsa-miR-148b-3p hsa-miR-137-3p hsa-miR-22-3p hsa-miR-34a-5p hsa-miR-155-5p
